GO term: acyltransferase activity, transferring groups other than amino-acyl groups
Species: Candidozyma auris
Database: Gene Ontology annotations
Description: Catalysis of the transfer of an acyl group, other than amino-acyl, from one compound (donor) to another (acceptor).
Identifier: GO:0016747
Synonyms: transferase activity, transferring acyl groups other than amino-acyl groups
Parent terms: is a acyltransferase activity
Child terms with annotated genes: fatty acid synthase activity (1); 3-oxoacyl-[acyl-carrier-protein] synthase activity (1); fatty acid elongase activity (1); acetyltransferase activity (29); palmitoyltransferase activity (2); acylglycerol O-acyltransferase activity (1); serine O-acyltransferase activity (1); succinyltransferase activity (3); myristoyltransferase activity (1); protein-cysteine S-acyltransferase activity (2); lipoyl(octanoyl) transferase activity (1); alcohol O-acyltransferase activity (4); sphingosine N-acyltransferase activity (1); lysophospholipid acyltransferase activity (1); peptide butyryltransferase activity (1); protein N-acyltransferase activity (6); NAD-dependent protein lysine deacylase activity (3)
Aspect: molecular function
Evidence codes: IEA electronic annotation

Genes annotated directly: enables, IEA (48):
B9J08_000538 B9J08_000703 B9J08_001110 B9J08_001284 B9J08_001484 B9J08_001578 B9J08_001682 B9J08_001848 B9J08_001912 B9J08_002076 B9J08_002077 B9J08_002171 B9J08_002264 B9J08_002708 B9J08_002807 B9J08_003884 B9J08_004938 B9J08_005328 B9J08_005443 B9J08_005488 CJI97_001120 CJI97_001435 CJI97_001539 CJI97_001586 CJI97_001788
CJI97_001807 CJI97_002022 CJI97_002344 CJI97_002680 CJI97_002710 CJI97_002824 CJI97_003342 CJI97_003579 CJI97_003636 CJI97_003687 CJI97_003804 CJI97_003887 CJI97_004394 CJI97_004852 CJI97_005022 CJI97_005111 CJI97_005127 CJI97_005362 CJI97_005412 CJI97_005634 CJI97_005638 ERG10 GCN5

Further genes annotated to more specific terms (38):
- B9J08_000622
- B9J08_003814
- B9J08_002594
- B9J08_000627
- CJI97_002268
- CJI97_002548
- CJI97_001400
- CJI97_004063
- CJI97_003371
- CJI97_002002
- CJI97_001732
- CJI97_003483
- CJI97_001610
- CJI97_002991
- CJI97_005595
- CJI97_003137
- CJI97_005411
- CJI97_001309
- CJI97_002761
- CJI97_002573
- B9J08_003569
- CJI97_003642
- CJI97_000469
- CJI97_000540
- B9J08_002101
- CJI97_002509
- B9J08_004437
- CJI97_002267
- RTT109 (H3 histone acetyltransferase RTT109)
- B9J08_002458
- B9J08_002034
- CJI97_005526
- CJI97_000704
- B9J08_000469
- CJI97_001496
- CJI97_004715
- B9J08_002917
- CJI97_005217
